# positive regulation of mesoderm development

Organism: Rattus norvegicus
Source: Gene Ontology annotations
Aspect: biological process
Evidence codes: ISO sequence orthology

Any process that activates or increases the frequency, rate or extent of mesoderm development.

Genes annotated directly (2):
- Etv2 (ETS variant transcription factor 2): acts upstream of or within, ISO
- Mixl1 (Mix paired-like homeobox 1): acts upstream of or within, ISO | involved in, ISO

Further genes annotated to more specific terms (2):
- Mir1 (microRNA 1)
- Mir1a-1 (microRNA 1a-1)

Identifier: GO:2000382
Parent terms: is a positive regulation of developmental process; is a regulation of mesoderm development
Regulates: positively regulates mesoderm development
Child terms with annotated genes: positive regulation of mesoderm formation (2)
